# activation of protein kinase activity

Organism: Mus musculus
Source: Gene Ontology annotations
Aspect: biological process
Evidence codes: IDA direct assay; IMP mutant phenotype; ISO sequence orthology; ISS sequence or structural similarity

Any process that initiates the activity of an inactive protein kinase.

Genes annotated directly (8):
- Cab39 (calcium binding protein 39): acts upstream of or within, IDA (occurs in testis) PMID:18854309
- Dlg1 (discs large MAGUK scaffold protein 1): acts upstream of or within, IMP (occurs in T cell; has input Mapk1) PMID:17187070
- Ppp2r3c (protein phosphatase 2, regulatory subunit B'', gamma): acts upstream of or within, IMP PMID:16129705
- Sesn2 (sestrin 2): acts upstream of or within, IDA (has output PR:000050596) PMID:31915252
- Slc11a1 (solute carrier family 11 (proton-coupled divalent metal ion transporters), member 1): acts upstream of or within, IMP PMID:8301134
- Stk11 (serine/threonine kinase 11): acts upstream of or within, IDA (occurs in testis) PMID:18854309; ISO | involved in, ISO
- Strada (STE20-related kinase adaptor alpha): acts upstream of or within, IDA (occurs in testis) PMID:18854309 | involved in, ISS; ISO
- Wnk4 (WNK lysine deficient protein kinase 4): involved in, IDA PMID:28096417

Genes annotated directly: involved in, ISO (11):
Tom1l1, Camkk2, Ripk3, Adnp, Calca, Hnf1a, Drd2, Camkk1, Ripk1, Ccdc88a, Traf6

Genes annotated directly: involved in, ISS; ISO (4):
Ect2 Kif14 Stradb Tpx2

Further genes annotated to more specific terms (37):
- Adcy8 (adenylate cyclase 8)
- Agtr1a (angiotensin II receptor, type 1a)
- Angpt1 (angiopoietin 1)
- Capzb (capping actin protein of muscle Z-line subunit beta)
- Card10 (caspase recruitment domain family, member 10)
- Chrna3 (cholinergic receptor, nicotinic, alpha polypeptide 3)
- Chrna7 (cholinergic receptor, nicotinic, alpha polypeptide 7)
- Cops8 (COP9 signalosome subunit 8)
- Cxcr2 (C-X-C motif chemokine receptor 2)
- Fgf1 (fibroblast growth factor 1)
- Gas6 (growth arrest specific 6)
- Ghr (growth hormone receptor)
- Igf1 (insulin-like growth factor 1)
- Il3 (interleukin 3)
- Itgb1bp1 (integrin beta 1 binding protein 1)
- Jak2 (Janus kinase 2)
- Lep (leptin)
- Mt3 (metallothionein 3)
- Notch2 (notch 2)
- Nrg1 (neuregulin 1)
- Pdgfc (platelet-derived growth factor, C polypeptide)
- Pibf1 (progesterone immunomodulatory binding factor 1)
- Ppia (peptidylprolyl isomerase A)
- Prkcz (protein kinase C, zeta)
- Prl3d1 (prolactin family 3, subfamily d, member 1)
- Prlr (prolactin receptor)
- Ptk2b (PTK2 protein tyrosine kinase 2 beta)
- Sez6 (seizure related gene 6)
- Sez6l (seizure related 6 homolog like)
- Sez6l2 (seizure related 6 homolog like 2)
- Slc1a1 (solute carrier family 1 (neuronal/epithelial high affinity glutamate transporter, system Xag), member 1)
- Tcl1 (T cell lymphoma breakpoint 1)
- Tlr1 (toll-like receptor 1)
- Tlr4 (toll-like receptor 4)
- Tm9sf5 (transmembrane 9 superfamily member 5)
- Ucn (urocortin)
- Zfp91 (zinc finger protein 91)

Identifier: GO:0032147
Parent terms: is a positive regulation of protein kinase activity
Child terms with annotated genes: activation of transmembrane receptor protein tyrosine kinase activity (4); activation of NF-kappaB-inducing kinase activity (5); activation of protein kinase B activity (13); activation of protein kinase A activity (2); activation of Janus kinase activity (8); activation of protein kinase C activity (6)
